# ACUCACU

Organism: Homo sapiens
Source: miEAA, miRBase Seed family mature

microRNAs (1):
- hsa-miR-3680-5p
